Organism: Danio rerio
Source: FishEnrichr
Each entry lists genes linked to the term through PubMed papers that mention both.

pronephros: jag2b, jag1b, wnt8a, wt1a, notch1a, epcam, brca2
pronephros development: wt1a, tbx2b, elmo1, epcam, brca2, wt1b, tbx2a, vhl
proteasomal protein catabolic process: tp53, ofd1, jade1, amfra, nphp4, fbxw7, bbs1, bbs4
protein ADP-ribosylation: synj1, arf5, pkd2, cep131, gbf1, bbs4, arl13b
protein N-linked glycosylation: cad, ifi30a, pmm2, m17, scube1
protein farnesylation: gngt1, hmgcs1, hmgcrb, prickle1b, chm
protein geranylgeranylation: gngt1, hmgcs1, hmgcrb, prickle1b, chm
protein kinase B signaling: akt1, nqo1, mapk1, nfe2l2a, akt2, mapk3
protein localization to centrosome: ccsapb, cep72, prickle1b, cep290, irag2, fignl1
protein methylation: nes, spi1b, buc, fbl, kdm6bb
protein palmitoylation: zdhhc16a, olfm1a, olfm1b, wnt3, zdhhc15b
protein prenylation: gngt1, hmgcs1, hmgcrb, prickle1b, chm
rRNA transcription: ddx46, heatr1, cnbpb, ddx27, polr1c, polr1d, nucleolin
raphe nucleus: kiss2, tph2, gpr151, valopa, kiss1
receptor clustering: nppb, gatd3l, nppa, sox7, myd88
receptor recycling: wnt4, wnt11, musk, dmxl2, cxcr7, stx16, ocrl
regionalization: cxcr4a, gbx2, bmp2b, pou5f3
regulation of RNA splicing: auts2a, ddx39ab, ppp1r12a, hars, pnrc2
regulation of RNA stability: cbfb, kif1b, hes6, hif1ab, pnrc2, runx3
regulation of actin cytoskeleton reorganization: rhoab, ptk7b, mid1ip1l, mmp14a, myo1ea, mmp14b
regulation of appetite: pmch, fndc5b, cnr2, cart4, cnr1
regulation of autophagy: flnca, atp6v0ca, tp53, bag3, atg5, spns1
regulation of bone remodeling: pth4, acvrl1, sp7, bmp10, kif5ba, ihha, nucleolin
regulation of canonical Wnt signaling pathway: znf703, gpc4, caprin2, nup62l, wnt9a, wnt5b, wls
regulation of cardiac muscle contraction: vdac2, kcnh6a, mybpc2b, grem2b, rnf207b, tbx20
regulation of cardiac muscle contraction by calcium ion signaling: vegfaa, vdac2, plcg1, kcnh6a, rnf207b, plekha7a
regulation of cell cycle arrest: npr2, cebpa, lrh1, meox1, gper1
regulation of cell cycle process: folr, npr2, meox1, gper1, urb2, acd
regulation of cellular response to stress: tp53, mdm2, nfe2l2a, prdx1, kif5ba, hdac6
regulation of circadian rhythm: npvf, gal, prok2, per2, 192346, per1b, noctb, nocta
regulation of collagen biosynthetic process: col12a1a, ctnnb1, tp53, col1a1b, col1a2, col1a1a, col12a1b
regulation of cytoplasmic translation: smn1, trappc11, rpl5a, iars1, pgk1, tars1
regulation of dopamine receptor signaling pathway: dla, dld, rho, fgf3, cnot8
regulation of gene silencing: dre-mir-183, ahr2, smyd1a, rfng, sgca, urb2, rac3b
regulation of glucose metabolic process: tp53, nkx2-5, cav1, calr, akt2
regulation of growth hormone secretion: lepa, cxcr4b, cxcl12a, nsfa, lepb, lepr, ghrl
regulation of hippo signaling: mob1a, s1pr2, lef1, amotl2a, grk3, wwtr1, yap1
regulation of locomotor rhythm: aanat2, csnk1da, camk1gb, csnk1db, hcrt
regulation of mitotic cell cycle: dmbx1a, 192346, smad3b, smad3a, pmaip1, vsx2
regulation of muscle contraction: jam2b, qkia, tpm3, mybpc2b, myh11a, tbx20

Collection: Phenotype GeneRIF
